Gene set: Combined immunodeficiency due to LRBA deficiency ORPHA:445018
Species: Homo sapiens
Database: Enrichr library Orphanet Augmented 2021
Set type: genes associated with a disease
Resource: http://www.orphadata.org/

Genes (101):
BPTF, SPICE1, PEX1, PHF3, PHIP, FRYL, HECTD1, ANKRD17, RANBP2, ZNF33B, HELZ, SYNE2, SPG11, BRWD1, AKAP9, VPS13D, USP45, MIB1, USP24, VWA8, USP34, THADA, N4BP2, CDK12, NBAS,
ARFGEF1, NIPBL, RC3H2, LCOR, UBR5, PCM1, LRBA, VPS13A, FBXL4, TTC21B, TPR, SETX, SMG1, ZZZ3, BIRC6, ZNF507, MDN1, ATAD2B, VPS13B, RALGAPA1, ASCC3, CHD6, ATR, GAPVD1, UBR1,
YTHDC2, BTAF1, SHPRH, ZNF644, CNOT1, USP37, ALMS1, ARFGEF2, USP9X, DDI2, ERCC6L2, CD2AP, SCAF8, TRIP12, ZNF451, MGA, ZC3H11A, DLG1, ZMYM2, SMC5, SENP6, VPS13C, MED13, OPA1, TRPM7,
CEP192, WRN, PARG, NHLRC2, TRIP11, TAF1, HEATR5B, ICE2, PDS5A, MTR, ZNF678, DMXL1, DENND4C, AHCTF1, TASOR2, DDX6, ANAPC1, AQR, SLMAP, BLTP1, PPP6R3, BDP1, TBL1XR1, ARID2, CEP350,
ZBED6
